ZBTB48 (zinc finger and BTB domain containing 48) (part 3 of 4)
Homo sapiens, TFLink, small- and large-scale evidence

Targets, continued:
FOXN2, ZFHX2, NMD3, ZNF675, BOC, SNX6, TMC4, FANCG, ZNF500, ARHGAP11B, SEC61A2, BRD10, FAM171A1, NFYB, SNUPN, TNC, IGFBP5, TSPAN14, SKOR1, DIS3L, OVGP1, C2CD2L, ANKRD18B, NACAD, ALG8,
HRC, SERINC1, RERGL, NCDN, ELN, ULK4, FGF13, RACGAP1, OCIAD2, DNAJC19, PROSER3, COLQ, KCNN1, PMAIP1, LIN37, BEX4, IRF9, NKAIN2, PATZ1, GEMIN4, ELAC1, STX17, SBK1, NOL9, HEXD,
HSD17B8, WDR73, DOCK6, UBE2Q2, ETFA, NFXL1, TTC23, KCNA6, CPE, DAPK1, BRIX1, CARTPT, ACBD7, COQ5, SCGB1D2, GOLGB1, ZNF440, EIF3A, NME3, IDH2, ZDHHC11, HSBP1L1, USF1, KHK, FOXC2,
QNG1, C1orf122, KCTD9, ZNF668, RHPN1, GPAM, ALDOA, TRIM29, ARPP19, DRD3, SPTAN1, SAFB2, SMC2, MS4A6E, RNF185, POLR2J3, CINP, ZNF251, LPIN3, HOXC11, GAN, CFB, NENF, PPFIA1, ZFYVE27,
PFKFB2, IL34, PPAN, VWA3A, GNPDA1, FANK1, SLC25A44, IZUMO1, ZFP69B, EEF1G, DHX35, VSIG10L, MYBBP1A, ZNF564, RMP64, POLR2L, PRR12, HMGB3, PCED1B, GRP, MAPKBP1, MAP3K14, PALM, AVPR1A, CFAP36,
NRM, HPS3, B3GNT6, ADGRG6, PEX12, DBX1, RIPOR3, ABCB8, MYNN, CCBE1, PAN2, INO80, TBC1D22A, DUSP4, GUCY2D, CSDC2, TMEM170B, RASL10A, ABHD17B, PI4K2A, ANPEP, CDK3, RELCH, CLDN15, EXOC7,
P3H4, MAPK6, CFAP221, HPD, PNN, UBQLN4, LPIN2, MECP2, SGK2, ABHD14B, TEX30, ZNF664, CFAP157, LIPG, AGPS, MYOM2, FBLL1, NFKBIL1, TRPV4, NHERF2, TAF2, TOPORS, C22orf15, SYT14, TRBV13,
SSBP3, TMC6, PDE8B, TRAPPC6B, DUS4L, ZBTB16, SHISAL2B, OLFM2, PITRM1, SPCS3, C11orf65, ZNF155, DUSP7, RAD54B, PLCB1, TIMM50, DHRS3, ERC1, FERMT1, FMC1, SUV39H2, H2BC17, CPVL, CMC1, SEH1L,
IFT46, REDIC1, DHX15, AGMAT, SYNGR4, APBA1, C19orf48P, GNL1, IL18R1, HINT3, CDADC1, EBPL, CFAP68, PIGF, TTYH2, EDEM3, GEMIN5, NFIB, YJU2B, TMEM42, FPGT, LPAR1, PNISR, CYP2S1, TOMM40,
BORCS7-ASMT, SOD1, GPR162, ITGB1BP2, CSF2RB, SRRM1, PRKAB1, HOXD11, GNAZ, LRRC57, SNX3, ARL10, USP27X, UBE2T, CDS1, RASGEF1B, HMGA1, YIPF6, ACOX3, ZNF563, WDR5, VCAN, NETO2, SPRED3, SCN7A,
NCKAP5L, ADGRA2, ZNF514, DNAJB12, DHX33, FAM13B, FRY, FBLN1, WDR83, LMO4, DHX29, BMF, SLC12A1, ITGA11, ARFGEF1, TATDN1, PROSER2, FLT1, RDH5, CPXM2, TTC22, PIP5K1A, PRUNE1, FSBP, C19orf12,
MYPOP, CYB5R1, PTP4A1, LSR, MYO16, MTNAP1, LRRC1, MECOM, TNPO1, CCDC112, SPMIP4, GNL3, PIK3R2, HOXA3, MZB1, CTNS, SCNM1, MORF4L1, ZC3HAV1, PRDM16, PCGF3, THBD, ZNF143, ACSS2, ABITRAM,
DNAJB11, TAF1L, ETV4, MROH8, JARID2, NUMBL, CLPP, SRRD, PLXNB2, C1GALT1C1, CHST1, PAX6, ZNF729, ZCCHC4, SMOX, SLC14A2, FSTL1, MAB21L4, CLU, SH3BP4, SEC22A, CLDND1, GRIN3B, ZNF513, PLAGL1,
RPS12, GOT1, TRA2B, FANCD2, FMN2, EFTUD2, VPS9D1, TBX22, XRCC6, SLC6A9, HOXC6, CCDC7, THAP3, POT1, TMEM65, ZFP36, DOP1A, ALKAL1, DNAL1, PHRF1, RAB35, TSC22D1, RASSF4, FAM13A, DLK2,
NSD3, DACH2, PDYN, PHKA1, GMIP, HIF1AN, POU6F1, HOMER1, PARP12, NCOR2, SLC8B1, CFAP53, RRP12, TPRG1, APH1B, SH3RF1, CAPN1, MCOLN3, MTFP1, PDRG1, POLR2I, SAP18, RBMXL1, ACAT1, PCDHGC3,
GTSE1, NOP10, LDB3, EXOSC7, EGR1, KLHL42, KRTAP8-1, SLC25A29, LRFN5, GSTO2, YPEL4, SH2D6, TET3, C10orf90, ACTR5, DPPA4, DUSP6, GBE1, FAM156A, APCDD1L, DEPDC1, UNC80, RRP1, PTPA, TBC1D15,
PYGL, SELENOW, LPCAT4, PTCH1, ZNF16, CNST, EIF5, RPL29, FXYD2, P3H1, RNF141, ZBED8, UCK2, ATOSB, CXCR5, RBBP5, LRRC23, ADO, THAP5, PRKCA, GMPR, NUP62CL, RRS1, UTP14A, PYGO2,
WASF1, NPRL2, CFAP97, HSCB, SERPINI1, ATP6V1H, HSPA5, RPL37A, MX1, VEPH1, SFXN2, NMB, MAP4K1, FZD7, ADTRP, KLHL12, TMEM105, SPATA1, ZNF322, DMAC2L, PPFIA4, MED18, CAPN13, ZNF462, EIF5A2,
CENPE, TRAK1, TRPV3, RPRD2, GALNT12, ANTXR1, ASB8, PLA2G6, IMP3, TRAF2, NCOA6, GPRASP1, RECK, CRIP3, ZDHHC9, ECHDC2, SCYL3, MLPH, MCRIP2, GRHPR, PDCD2L, SLC37A1, EMP3, TAF6L, GOLPH3,
ASAP2, CALHM3, KCNN2, ACCS, CCDC66, TUFT1, CTDSP2, SCNN1G, RAPGEF3, SLC2A4RG, KRIT1, UQCC2, SLC52A1, CHMP1B, MED15, HSD17B7, DPAGT1, AMPD1, RIN1, LSG1, ACVRL1, BMPER, JMY, DNAJC1, MID2,
POGLUT1, RASSF9, RP2, SCAND3, RTEL1, GZF1, CSGALNACT2, SPTBN4, EEF1A1, TLX3, PIP5K1B, N4BP2L2, MRPS11, AASDH, ABCC3, CCDC107, OSGIN2, GABARAP, NEDD8-MDP1, C4orf33, CATSPERD, SNX33, MED16, OLFM3, DDX59,
MRPL39, SPATS2L, PYGO1, KRT16, RMDN1, ALG5, GALNT2, PCLAF, RFC4, CHRNA2, RAP2A, BEND4, SLC16A7, HOXA5, PIGU, FBXO6, VIPR1, MSANTD3, BORA, LARP4, GTF2H4, TBC1D8, PACSIN1, HOXA1, MGAT4A,
CNOT10, NSUN6, BRD1, NCOA3, MSC, MT-CO1, HERPUD1, SLC38A4, TJP2, ASXL3, NCF4, LETMD1, CD302, PPTC7, PPFIBP2, RAB41, CHRM3, SAR1A, DYNC2H1, BTBD3, MCAM, SMIM43, USP1, SEMA4C, ZBTB12,
SETD9, TMEM38B, STK10, HYAL1, DMRTC2, C6orf141, KDM5B, MND1, DCLK2, SBF2, RBM10, PPP2R1A, CASP8, APLP1, SMCR8, UNC45A, ARHGAP24, SP2, MBIP, MIGA2, CEP131, PAK1IP1, APPL2, SH2B1, GPSM2,
SUPT4H1, MAP2K4, FBXO45, AP4B1, CHKB, MCM4, HIGD2B, MAP3K7CL, DENND11, DRC7, C19orf53, PRDM7, FUT4, WAC, SHISA5, ANKRD45, RGL3, FAM177A1, SNW1, AKAP11, STEAP1, ARK2C, GIGYF1, CD55, SUB1,
PPP1R15B, PANK4, DNAH11, DNM3, NR0B2, E2F8, CHRNB1, FBXL4, C3orf80, ANO1, MRPS22, ZSCAN9, DMRTA2, CENPC, BICDL1, PARP2, CDC42SE1, RB1CC1, MUCL3, PHLPP1, PLEKHA6, ACSS1, ZC3HC1, ARL2BP, IL20RA,
PLXDC1, PNPLA4, LMO3, ELOVL7, ASPHD2, ADAMTSL4, MRC2, RCAN2, HAAO, FUOM, PDCD10, ADSS2, SEMA5A, RABL6, TMEM101, MALT1, NAA50, ESM1, FBXO30, RPS6KL1, TMEM126B, RSF1, SLCO1A2, TRAK2, TMEM109,
ECE1, ELFN2, TMEM86A, RNF34, TSLIG2, SCAF11, NSUN5, KCNH1, GPN3, TMED9, ZNF219, IRF2BP1, C7orf25, RAB27A, THUMPD2, POLDIP3, EEA1, CREBRF, STEAP2, TNFRSF11B, CD300LD, AGPAT5, PFAS, THNSL2, DSC3,
PIWIL2, CEMIP2, SLC26A6, ACYP2, EIF2B4, CTNNBIP1, ASCC3, ARL4A, ZNF446, GTF2F2, RBM18, PACSIN2, PPP2R5C, CCND1, OGFOD3, GSDME, SLC30A8, RAB9B, CEP170, MTLN, TMX2, SLC26A2, MCOLN1, LSAMP, HNRNPA3,
ARID4B, P2RX6, CDC20B, LRFN2, COL19A1, POLD3, ATP6AP2, CNTRL, PPP2R2D, METTL8, SIM1, ANK3, MISFA, EPS15L1, RETREG2, TRBV6-7, HYI, CPLX1, FAR2, HNRNPU, SYS1, ZSCAN31, NTF3, GTPBP1, SNAPIN,
ABHD14A, CNGA1, GRK6, PARN, MOB3A, DAAM1, PEX5, SPTLC3, IRF2, ABCD4, TNFRSF14, TENT5C, SLC44A3, ARB2A, HOXA4, ACOT13, TBC1D2B, WDR93, TUBB3, CABIN1, ADAR, NDUFAF1, FNTA, SYCE1L, SLC25A4,
MIB1, TULP1, LPP, TMSB4X, TMEM8B, CDK8, MAP7D3, CDK2AP2, CCDC74A, DCBLD2, TLCD4, KRT5, PRPF18, ERGIC3, COMMD9, GOSR2, EEIG2, PYCR3, DGKD, BRWD1, CCNG1, DKK4, STX6, TRIM8, PLPPR2,
RAB43, ZNF274, MSH3, IFT22, THAP9, ANKRD23, KIF27, TNPO3, ARFGEF2, BRCA1, DNAJC27, LAMA4, FBXO34, BCL2L1, CCDC40, ARHGEF11, RPGRIP1L, ZNF821, PKM, DYNC2LI1, FILIP1, SHMT2, KANSL3, ARHGAP28, MAPK12,
EMG1, ORMDL2, ACAP2, MPG, SEMA4G, CEP19, KAT6B, UQCR10, ZMIZ2, DLAT, ODF1, FBF1, PHACTR3, NFASC, CD72, PRCP, ZCCHC18, ACTR2, IFFO2, TOB2, CMTR1, EFNA1, KEL, PLPP5, MT-ND6,
RPS27A, ZNF658, PEX10, ATP1B3, ALG3, TELO2, IFITM5, VRTN, ACAP3, ZC3H14, BBX, KRTAP1-3, WDR70, ATF7, DUSP18, KANK4, NUDT3, CMTM2, TRIM17, TMEM127, ENPEP, ZNHIT1, ROCK1, SOCS7, SEMA3E,
PRKAA2, RGS20, UBA1, ZNF544, ZNF792, ALYREF, CANX, RBM22, OIP5, CCDC68, MICAL2, LATS1, KMT2B, TUSC2, RSKR, TBCCD1, WDR90, TRIML2, SLC41A1, AP3S2, DYNLL1, FLI1, MRPS34, GBP1, CRACR2A,
RAB34, POLR1D, DSP, SEM1, KLF3, LMNB1, HOXD8, GMFB, SMC3, ASPDH, ZC3H11A, SSH2, PIGS, REV1, EDNRA, EPHB3, GPR153, EHBP1, NEDD1, VBP1, ZNF562, TUBGCP6, SV2B, CSNK1D, KCNK1,
SYN2, METTL16, MPDU1, ZNF444, PLPP4, CCKBR, USP6NL, PAM, CDK5RAP2, FBXO38, DHDH, WDR59, IGBP1, CPAP, DNAAF8, CACNG4, ALG10, S100A14, GNB2, TIGD7, MICOS10, GPA33, VPS26A, POLR1B, MEF2D,
SMYD3, RGPD3, SYT4, NUP155, RABGGTB, CCDC85A, KLHL5, PECR, LHB, PM20D2, PIM1, MYO1C, TTLL11, BTBD17, LGI4, CASZ1, TINF2, WASF3, ADAMTS17, VPS39, SLC25A37, WARS1, MAPKAPK3, GLIPR2, NEFM,
FAM163A, PRDM2, LAMB3, SARNP, PLEKHH3, C17orf75, C19orf81, ART3, WDFY3, WNT2B, COX5A, CPNE9, NEDD9, PPP1R37, FLOT2, PPP1R16B, UBASH3B, RRP15, AOAH, CENPM, ETFB, SDC4, MESD, TREML1, PCSK7,
SLC4A1AP, SGSM1, CARD8, TRNAU1AP, NAXE, GGPS1, LONP1, NAA20, SHC3, DLEU1, ATP6V1C2, NDUFS3, ATP8B2, RNF14, RPUSD2, MIF4GD, TOMM22, ZNF468, SH3YL1, ARHGEF18, FLII, GPATCH11, FBXW9, MFSD8, GPR137C,
DDX21, CACFD1, ELMOD2, H3C1, NME6, PKHD1L1, EIF3D, C20orf96, NAT14, DDX52, DRC10, ZNF112, S100A16, SEMA4F, ESPL1, STX8, DACT1, NME1, DMAC2, GREB1, POLE4, TAMM41, ZFX, PDPN, CHPT1,
USO1, KNDC1, DSN1, TXNDC15, PPDPFL, TUBA1B, SGIP1, TPM1, EEF1AKMT2, NFKB1, NOP2, PVR, GBA2, PRH1, DNAAF5, TIMP1, CAPN5, HS3ST3A1, FJX1, CHN2, TOMM5, FAM177B, HIRIP3, ZMAT4, STK3,
VASH2, FIS1, METRN, GFPT1, NUCLEOLIN, ARL6IP6, PABPN1, MORN4, TACC3, S1PR3, SVOP, C6orf52, ZNF436, UBE2D3, DNAI3, SLX9, AS3MT, DLG3, PRDX6, ALOX5AP, FBXO32, FAS, TPMT, ADAMTS3, KCNH7,
B3GALT4, CRYZ, BACE2, ARSJ, RAB2B, CCDC82, SCML1, ZCCHC7, TIMELESS, PRKAB2, PGF, FAM111B, PRKAR2B, DRC11, SWI5, ZNF253, NDUFS7, RAE1, ZNF502, TTLL5, H2AC21, PATJ, ZNF598, THAP1, RPL35A,
KGD4, NKAIN1, CLTB, B3GNT8, USP30, BSCL2, ADGRL1, ZSCAN29, ADD1, DNAJC5G, UBP1, PLAAT3, ZBTB4, PLS1, STAP2, SPMIP3, NFATC2, IFIT5, RIBC2, NLGN2, MRPL15, ANKRD27, CDC37L1, COL13A1, PIK3R3,
DCP1A, DMRT2, APC, ZNF320, SELPLG, C1orf159, NECAB3, TMED7, AVEN, C2orf81, TMEM255B, RPL37, LGR6, CD63, ASPG, ABRAXAS2, FIZ1, ROBO1, TRIM35, TTF2, SLC16A10, FBXO42, PIAS2, NOC4L, GOLT1A,
KRT222, MOV10, CNTNAP5, PTTG1IP, LRRN4CL, RALGAPA2, GNPTG, MTMR3, PHF23, MED13L, CES2, CANT1, FAM131B, PIGL, CNNM4, ACER3, FAM237A, RGS2, ZBED4, PARP8, NUP98, VWA8, CYS1, CHGA, TMEM200B,
GM2A, SURF6, INKA2, PGCKA1, TBC1D14, IGDCC3, LYRM1, NKD2, SOX6, PPIB, DEGS2, PHAF1, EIF4B, ORC4, MSANTD2, ZNF507, CFAP61, PLCB2, ACTN2, SEC31A, NPAS2, UCP2, NT5DC3, MPV17L2, AAGAB,
KMT5A, TMEM231, ETV1, GXYLT1, CSHL1, MKLN1, TAF5L, DBR1, CTPS2, PPP1R3E, EID1, CSTF1, ZNF677, SNX4, LIG3, TOR1A, PDXDC1, C1GALT1C1L, ANKMY2, FKBP1A, PFKM, NIPSNAP3B, ACOT4, SLC6A2, SHROOM2,
GEN1, LTA4H, CD163L1, CPN1, VMA12, NDUFB6, SCGB2A2, ZNF574, KMT2E, CC2D2B, CDKN1A, TTLL13, ZMAT2, FCHSD2, VAV2, DNAJC14, RNF157, LRMDA, CARM1, ELP4, MAP3K13, RPLP2, PARS2, KLK10, PRELID2,
SNRNP25, PHACTR2, DLST, ERI2, H1-2, HPX, NKAIN4, TAF9, MRPL17, PAH, ATP6V0E1, PLAC9, TRAPPC6A, LDHA, EMP1, DISP3, COQ4, HELZ2, GNG4, C1GALT1, AMD1, ATAD3A, NUP42, ECT2, ANKRD6,
CCND3, ZMYM6, PGAP3, CDKN2AIP, IRX6, TMEM14C, SLC5A3, CCDC59, UBR3, GLT8D1, LEO1, FAM86B2, TNFRSF10A, ANXA11, EML5, PLBD1, SLC30A7, REPS1, KIF11, BIK, NSFL1C, RPS16, FXYD5, MRPS21, CEND1,
CRACDL, ZFP82, CYTH3, ASPA, DGCR8, TMCC2, NUFIP2, KIF1A, TSC1, G2E3, RFWD3, MRPS33, GATA4, SPTB, PLEKHG3, WDR44, TRIM59, UBFD1, RTN4IP1, KRTCAP2, TRAV13-1, PIAS1, C11orf71, CD300LG, PRSS36,
PDS5B, DNAAF4, ARMC8, SOCS3, RPS19BP1, CHST8, AKAP19, FKBP3, SENP1, ACTR6, ZGRF1, MED4, NFX1, SERTAD3, TSLIG3C, DKFZp434P228, UACA, ZNF655, SALL1, OTUD1, TLK2, HEATR1, INSIG1, ACY1, WNK2,
TLK1, TOM1L2, ASB1, SPATA2, CARS1, GPBAR1, CCDC9B, GMEB1, TMEM165, PILRB, CEBPA, ERLIN2, MMS22L, U2AF1L4, IL12RB2, ATP6V0A1, PINX1, ZNF383, ZG16B, PPP6R1, RBP5, RSPH1, NDUFS2, AQP7, LRRC52,
ALPL, TAS2R14, ATPAF2, OXSR1, VLDLR, PMEPA1, NLRC5, PRRC1, GVQW3, PKD2L2, FMNL2, IP6K1, BUB1B, DNMT3A, JPH2, DOK1, SMARCC1, CAVIN3, RBFOX1, CDCA3, PRSS35, ALG1L1P, MXD3, ZSCAN2, DNAJA3,
SPMIP9, DHRS7B, ZNF780B, SUCLG1, KLHL25, JAG1, SSRP1, LMO7, RAB11FIP2, VKORC1, FXYD3, DFFB, CIZ1, PCDHGA3, FBXO3, KNSTRN, EIPR1, SLC2A11, WIPF2, PAX2, MGMT, PCNX3, GTF3C3, VCF2, DUSP15,
ATP13A2, CCNB1, NUCKS1, ZNF460, LTN1, NR0B1, CD177, LNX1, SERPINB6, MGAM, FER, PPP3CB, SYT11, KCNK12, GCNT2, RASAL2, TFB2M, PLSCR1, IFT57, BTAF1, A4GALT, GLO1, SYTL4, DUS3L, DBN1,
CCDC9, MAP2K7, KCNC4, KHDRBS2, PPM1H, SLC16A14, SF3B2, FAN1, THG1L, SCG2, GARS1, JAM3, DBX2, OGFOD2, IGSF22, SNRPB, ALKBH3, PCNT, CDKN2B, MYRF, NME4, NOVA2, AP2A1, MLLT10, HSD17B12,
FAM174C, RSPH4A, INTS15, ZBTB11, RPL6, UGP2, REC114, CYB5D1, LGI2, TMEM63A, FBXL2, RHOV, MTHFS, HCN2, FSTL4, ADD2, BIRC3, EIF4A1, SAC3D1, TPI1, GAP43, SRARP, ARHGEF2, VGLL2, SEC63,
EXTL1, COPZ2, CELF2, TEX19, MLXIPL, ERVK3-1, LARP6, WSCD1, GAD1, RBX1, ALDH1A1, HNRNPUL2, TCP11L2, DUS2, CFAP251, LIMA1, CSNK1G3, RNGTT, HOXB2, RPS19, CTNNB1, ATP6V1B2, UNC13A, FMNL1, SPHK1,
DAPK3, COG4, FOS, NDUFV2, PRSS27, CREM, CHD4, STRA6, THAP6, DDX6, TBCB, KITLG, TTBK2, MRPL40, AMPD2, SSUH2, STX10, ASPSCR1, SEMA3A, SPSB2, BMAL1, TRIB1, ZNF852, NDUFA13, NKRF,
MTCH1, PLEKHA8, LFNG, RAB29, TMUB2, CCDC32, STK17B, DOP1B, FAM167A, FEZ2, EFCAB7, ZC3H15, PRCD, G6PD, CXCL6, DDX28, RBBP4, FZD2, CHCHD6, ERGIC1, SRP54, BLMH, RBIS, FFAR4, MOSPD1,
KDELR1, FIRRM, S100A2, PAK4, GPR137B, CIP2A, EFR3B, EIF4E3, PRDX2, HNRNPH1, SLIT3, TMEM141, MAP2K5, CUL4A, BEND5, ZNF74, CCDC87, EBF1, CLK2, LRRC71, SLTM, TDRD10, TTC1, G6PC3, INPP5K,
ACADSB, PHKB, PADI1, DCN, GDPD1, KIF23, RPRD1A, HEY2, C8G, XPOT, ATF6, TSPAN3, CTRB1, TSSK1B, MARK1, STC1, IQSEC1, TWIST1, NCBP3, PINLYP, BTBD16, RPL36A, EPS8L1, FMOD, GTF2IRD1,
PSMD3, PIK3C3, CHML, ZNF597, GHRHR, GPC6, SLC16A1, ARHGAP5, DUSP28, PRAM1, ZNF670-ZNF695, ZNF43, CDC123, SFRP1, MYOF, EXOSC2, CARHSP1, ELP3, CDKL3, COL6A2, PHOSPHO2, ASL, CLTCL1, MGAT4D, SLC35B1,
ZP3, KHNYN, GALK2, GRHL3, ANKRD13B, HSPE1, VAMP1, HNF4G, MOB3C, DNAJC4, VDAC3, SIRT5, GLG1, SCFD1, GRAMD2B, METTL25B, POU2AF1, COA7, FREM2, CDK9, NT5DC2, XPNPEP1, PRMT1, CTNNA2, CTIF,
ROBO3, HDDC3, CPT1C, DGKQ, ZFPM1, TAB2, BAZ2B, RUFY4, DENND4A, SNX16, CYP4A11, ZNF808, CTPS1, SLF2, EIF1AD, PMF1, CNTN2, LSM3, ECSIT, SYNJ2BP, CYSLTR2, PRR29, SLC25A46, RGL1, GPI,
PGAP2, UNC119B, POGZ, ZNF816, WTAP, EIF2S3, NHSL1, LRRC41, SLC52A2, SPAG5, UBE2F-SCLY, ITIH4, CFAP298-TCP10L, ZNF286A, B3GNT2, PXYLP1, KIF9, RAPH1, ZNF648, IFI27, DPYSL3, PEX19, CEP290, TEN1, EDARADD,
RHCE, TBC1D13, PLXNA2, NRG2, SESTD1, MAGT1, TADA3, TBC1D22B, GPHN, ATAT1, IGSF3, SLC25A25, CAPRIN2, ZDHHC18, SPTSSA, IRF4, USP31, GATA5, GPRC5A, ANO3, PTK6, NIM1K, PCNX2, TFF1, PTCHD3,
SGPP1, CRY2, HCRTR2, CDC50A, DHX36, RAB33B, TUSC3, BEST3, AGAP2, SPEG, HIF3A, SPSB1, RAB21, ZNF621, COPG1, TMPRSS3, RCAN3, ADAT3, TRAP1, SMIM15, GEMIN2, ELP2, ECD, CALML4, SLC48A1,
ZNF121, NOTUM, EHD1, SCN9A, AMACR, HMGCR, UGGT1, WDHD1, GSKIP, DNASE1L2, PROS1, MAFA, TOR2A, IER5L, GRIN2B, SNX14, SNRPC, AXL, TRMT9B, ARFGAP2, ABI3, HAS2, CALR3, PDGFB, WDR54,
GPSM3, FHOD1, PNPLA3, ZBTB39, UBE2L3, TMEM183A, PFDN1, SMAD5, UQCC4, FOXN1, QTRT2, TALDO1, SPARC, UAP1L1, HDHD2, CEP83, MTMR9, ZRSR2, SLC22A11, GRAP2, CEP68, SLC43A1, TRMT11, TRAF3, SYT6,
FOXJ3, FAM53C, OPA3, MAD1L1, LRP4, TRGV2, ZNF583, EMC9, TBC1D9, AAK1, SMARCE1, DLEU7, EXO5, STARD6, IPO13, SLC25A23, CACUL1, SEC62, IRAK1BP1, NAPSA, CASP10, TPM4, TEX13D, TLL2, TMEM135,
CRMP1, TGOLN2, FBXO21, KDM8, TRAF1, AFG2A, ZFYVE9, TSPAN1, RDH13, ZNF644, DRC4, RBM15B, ICE1, NAMPT, FAM216A, PSKH2, ACOT8, STK11IP, KATNB1, RUMY1, IGSF1, RAX2, GINM1, ID4, UQCC1,
AQP2, PRRG2, PPP1R11, KNTC1, SKIC3, PDE11A, FOXN4, BRD4, LHPP, CGB2, AMZ1, OAT, C14orf93, CNTNAP2, PRUNE2, HECTD3, PEX39, RRM1, PDE7B, SIRT3, ATPAF1, BCAT2, CARMIL3, PLEKHH1, TYRO3,
CCNB1IP1, TMCC3, CBY3, TMEM59L, PGM1, ANKS3, CORO6, CLIP1, ECEL1, ZNF518A, BRPF3, S100A4, ADAMTSL1, CDK11A, RSPO1, INTS9, VPS37A, OXA1L, MAP7, SMARCA4, ZNF699, RTP5, ST6GALNAC6, NPY2R, DNHD1,
BRMS1L, STAT5A, PLA2G7, HYCC1, ZCCHC13, CCS, PPM1D, AK2, PDK4, KCNA4, MTERF1, CAGE1, WARS2, GSTZ1, TOR1AIP1, ATG2A, BOLA3, GBX2, SLC13A5, MTHFR, ZDHHC12, TAF1A, CRLF2, REEP2, ZNF700,
EI24, ATXN7L3, ARMC6, CLK1, NUP58, PUS10, FTSJ3, PTHLH, SLC35E2B, SOX13, KDM4D, EIF1B, DLGAP5, LAD1, INHBC, ENHO, ARHGAP10, SFTPA1, ACBD3, H3-3A, CXCL2, MUS81, C6orf47, LBH, CUL9,
SDR42E1, FLOT1, CC2D2A, RFX3, LIFR, JMJD6, GRID2, RAD51, NEK4, MYMX, SLC25A11, MTMR2, GTF3A, HDLBP, RARS2, ZNF680, NIPA1, ZBTB38, TM9SF2, CPLANE1, UNC50, SPRING, NOL8, TRAF5, PTPN1,
TRIM21, PSRC1, BMP6, GGCX, AGR2, RAB9A, HSPA1A, SSBP2, TCEAL8, RCOR1, STAG1, CDKL2, PLD3, RBM25, CCDC34, RPS23, ADAMTS9, SNAPC4, MCCD1, PIGG, MAPK8IP1, ARID4A, HOXC10, SCAF4, EEF1AKMT4-ECE2,
COA5, POLR3H, SULF1, SRRM5, KRTAP19-1, PARL, ACTA2, HCFC2, METTL4, TMEM218, POLK, HGSNAT, SPAG16, ZNF428, ANKRD37, GOLT1B, RPS5, TCTA, VTI1A, COPRS, UBE2Q1, WDR35, SELENON, GALNT7, ATP6V1A,
ZMPSTE24, PSMD4, ATP5MC1, E2F3, CCDC191, SEC11A, C8orf33, ATP5MC2, CCAR1, MFSD11, GCK, SORT1, TICAM2, POU5F1, MROH6, SCFD2, PPIL3, ERV3-1, EFHD2, URGCP, APOO, NTS, EXOC5, CYB5R2, TUT7,
CCN6, CELSR3, ZNF674, IGSF9, FAM120AOS, DSC2, CUL7, DPH1, ZFYVE28, WDR48, EMSY, MRFAP1L1, COPS2, JAKMIP2, NCKIPSD, RIOX1, ST3GAL5, DDHD2, JMJD8, PLEKHF1, CIAO2A, CCNL2, ADGRG7, PSEN1, LY6G6D,
RAET1E, RPL10L, GRB10, WASHC2C, BRSK2, DDR1, INPPL1, IHO1, ZNF611, SHF, MAN1A1, PRKDC, CHAMP1, BAIAP2L2, EIF3K, WNT9A, NIPBL, CERS6, FTL, CCDC77, CAAP1, IPO5, TMEM132E, SPAG1, MXD4,
APOBEC3D, HERC6, MTFR1, WDR83OS, DYRK3, DPY19L2, FGD3, TICAM1, RALY, SUCO, SRSF5, ADRA1D, CNDP2, FAM171A2, MAP3K10, GK5, C11orf98, RNF170, PIM3, COIL, ESYT2, GRAMD1B, STK32C, WDR27, SCARA3,
IFT38, ZNF543, FADS2, AARS2, MRPL28, ATP1A1, EPB41L1, CRYBB3, RTL8A, SCARB2, ITPR1, GPR161, BLOC1S3, TAB3, SIGLEC15, KARS1, TNF, RS1, CDK18, MVB12B, NBPF11, TBC1D32, ASH2L, SF1, PRR36,
GRAMD1A, USP45, USP47, UPK2, EXOSC6, TNIP2, GUCA1B, S100A6, LRRC75B, KRT4, M6PR, RTN4, POLR2E, FAAH, UBXN6, MYD88, MOK, HELLS, OGFRL1, MSANTD1, SPOP, PNPLA6, WDR53, DEDD2, C3orf85,
INAFM2, PHAX, ANKRD60, SLC4A10, KYAT3, MORC4, ZNF75A, LMBR1L, DCLRE1C, ZNF202, GNAQ, QRSL1, ORC6, FYB2, MORN1, ST6GAL2, POLD1, CXXC4, PARVA, MXI1, PGGT1B, CCDC170, GRM8, KDM2A, ZNF197,
MTERF3, CMTM7, AKAIN1, REPIN1, FARSA, PLAT, HIP1, SP100, ATP1A2, ITSN2, NHSL2, CRYAB, ACKR2, KAZALD1, PTPRM, THUMPD1, PRPF38B, AP3D1, METAP1D, CACNA1S, APOBEC3B, FOXC1, DDX50, ZNF805, CLNS1A,
PTP4A2, H2AZ1, LYPD4, HAPLN3, SLC5A6, SETD5, RABGGTA, ATP2A3, LRRTM2, MATN4, PDHX, LOX, TGFBR3L, DPEP1, UBE2J1, VPS52, IRAG1, EHHADH, INPP5A, SLC25A36, THAP12, IAH1, DHDDS, ANTKMT, PDE4DIP,
TBC1D7, TRIM6, GALNT14, NCS1, UPK3BL1, MLH3, CCNE2, CUL2, ZDHHC17, HES7, PLA2G4C, BCKDHA, SLC9A4, PUF60, XPO7, CKMT2, SECTM1, TRGV8, NECAP2, HDDC2, PPARD, RBCK1, CALM3, NOX4, SLC36A1,
PIGA, RBM20, CGN, SLC35E1, HYDIN, SHISA2, MATK, ZFYVE16, SLC38A6, RAET1G, CDC27, CTSC, CNPPD1, CTBP2, HCN4, ZNF133, ZNF337, IKZF3, SRRM3, CDK5, RGS11, VAPA, RDH14, EXOC6B, NECAB1,
EGLN3, FNDC5, ACADL, ITPR2, CCDC186, CCDC83, NOC2L, MGAT4B, SH3GLB1, ATF7IP, PARM1, EDN2, TRGV5, BCAN, MBD2, CHST12, DTL, ACSF2, KIAA0040, KLRG1, MED22, PIAS3, PRDM10, EXOG, FUT9,
LMO2, TAF6, RAB11FIP4, VDR, ZPLD1, TDRD3, RABEP1, ENGASE, IL13RA1, SLC27A4, GRPEL1, DNAH10, MSI2, PCDH18, DMWD, TMEM120B, UBOX5, SCGB1D4, VPS41, TIMM8A, SCAMP3, DPYS, OTUB1, SLA, PPP1R35,
APBA3, FECH, SLC22A16, NMRK1, NUDT12, GNAI2, CEP85, HACE1, METTL1, NUF2, FDXR, CYP19A1, MTFR2, EMC6, ZKSCAN1, SLC7A6OS, KCNS3, MAP6D1, HDIP1, CLIP3, ZNF189, OPRM1, C8orf58, PAPSS2, SPRYD4,
OFD1, ZNF565, MED28, POLR3E, FOXJ1, MAPDA, PRSS23, ANXA2R, NUMA1, AKR1B1, NLN, BCL11B, SYNGR1, CEP85L, ZNF836, BBS1, PURG, PTCD2, VAMP5, POFUT1, SENP6, AFAP1L1, IGF2BP2, HDGFL2, RPL26L1,
HEXB, HMGN3, LRIG3, ZNF823, NKX3-2, GPR6, EPHA2, BLTP3A, ZNF223, RSU1, TRGV4, UNC119, MEIOSIN, SETBP1, RUNDC3A, LAMA5, MSLNL, IL15, AMT, ING2, KCNV1, KCNH8, ERN2, DNAJA4, TMEM184B,
MLLT3, IGLV2-11, NUP210L, SAMD4B, CACNA2D2, PRR5-ARHGAP8, OGA, TRABD2B, SCGN, SUGT1, ID2, NDUFA6, FUNDC1, TRAV2, SYCE1, DPF3, STAT2, NT5DC4, PDF, SERPINH1, UGT3A1, DDX54, TYK2, GMPPB, NIPSNAP2,
STAB2, MILR1, CARD10, RBM4, UQCRQ, FUCA1, RGS5, DROSHA, ACHE, DMKN, ZNF672, FZR1, SPG21, CRNKL1, ETS1, RNF217, CSRNP2, MZT2A, RNF207, IVD, USP37, BLTP2, TRAV12-2, RIMS3, GFI1,
ATG5, LONP2, ISOC2, ATG9A, RPL17, SPIN3, ANP32A, TNFRSF13B, ZNF837, ACTR8, MSL2, RHOA, MKNK1, HMGB2, RNF220, CRACR2B, RNF122, VPS13D, PRPS1, KDM7A, ZNF19, TRIM41, TSEN15, TAF5, HTR7,
ALDH1A2, GSDMA, NFKBIZ, GDAP2, MSH4, RANGAP1, VDAC1, SPPL3, PCYT1A, OLFML1, SLC35D4, MAP7D1, MRGPRE, DAZAP2, KCNK16, NCK2, SNRPG, RBM26, NOP14, LTO1, RAB31, RGS9, CLCC1, ANKRD50, PTCD1,
ALG9, ACP6, MRPL16, PLD5, SAXO5, MBTPS1, GULP1, PRDM4, DVL3, WBP2NL, TXLNB, C1orf105, FMNL3, ROR1, RBM14, NANOS3, PLPP7, NPHS1, FBXO44, SPINK7, SEC14L2, RIT2, RPL27A, DGKH, ZNF572,
PLAU, BCKDK, BPHL, UNC93A, PIGBOS1, DERL3, ADNP, TRPM2, CRIP2, PON3, JUNB, PPP1R8, TRIB2, TMPPE, BECN1, PREX1, RC3H2, SLFN12L, MAPK8, CTDP1, TNFRSF10C, GEM, ACSL5, SLC60A1, ITFG2,
CHCT1, SEPSECS, REXO4, ESRP2, CCNH, PHOX2B, SP6, GTF2H3, PRKD1, TONSL, PVALB, HDAC5, IGLV4-69, BKGD, RMND1, STK4, CES3, PHKA2, HRK, DDX27, CFAP210, CIC, UTP11, LAMTOR3, BBLN,
DNMT1, DHX32, HIVEP1, MTRFR, PKP2, IPO8, ANAPC13, SLC6A15, COPS8, TAX1BP1, ATP6V1G2, DBT, COL16A1, TRIM33, RAB39A, ZNF215, C16orf95, TRIM5, NRTN, UBN1, ZNF573, TRPC4AP, CHODL, DSE, CARMIL2,
TENM4, NDFIP2, POLA1, TLL1, BAHD1, ARPC3, KRTDAP, SEC16A, COL20A1, MMP9, SLC16A4, INO80D, PSMB8, UBE4A, TOP2B, NUDT18, DHCR24, CYP20A1, RNF138, FABP5, SERAC1, PPP1R7, IMPG1, STAG2, PPCS,
ERLIN1, SLC35D1, SMG9, LTBP4, ICA1, TSN, NIPSNAP3A, PDK1, GFM1, PADI3, TMCO4, CCNA1, COLGALT2, STIMATE, TEX261, FBLIM1, RYR2, MAFG, DDIAS, TUBG1, TFAP2C, RASGRP3, POLR1E, PDP2, OSTC,
RRP8, DAPL1, PSIP1, CDIP1, MEIOB, LRRD1, DNMBP, MACROD1, MSANTD4, ST3GAL1, SH3GL3, SPECC1, PDE4A, CPNE7, FARP1, MAGI2, LTBP2, ARV1, CFAP20DC, SNRNP200, SNF8, RCBTB1, TVP23B, GLRB, PIGK,
CAND1, VSTM5, ETV2, BMP2K, GTF3C4, COA1, HLX, KCNIP1, EEFSEC, GPR12, DZIP3, PIN1, CNNM3, TAOK1, PLD1, ZBTB40, G3BP1, MOG, IFIT2, TGIF2, GTF2E1, SLMAP, ALG6, PLCL2, TIPRL,
PPAT, TUBGCP2, UBE2V1, SEPTIN4, ZNF316, ZSWIM4, RNF20, ATP2C1, CYB5R3, KRT20, PIK3AP1, NOL4, CZIB, PTPRU, SFTPA2, IL32, IGLV6-57, C22orf31, AK1, TGFBR2, GIPC2, POPDC1, MGST2, AKAP1, INTS10,
TRIP11, SLC7A11, SLC25A33, KATNBL1, TSSK3, SLC35B2, CENPS, RNF150, BMPR1B, RIMOC1, MSH5, ZNF76, CLPS, PLEKHG6, SLC68A1, KDM2B, TCEAL1, PAX4, MEAF6, FZD6, WDR45, DAZL, SEC23A, SACM1L, MMP21,
ATP6V1G1, TATDN2, AAR2, ZNF781, GPRIN1, HERC1, ATP2C2, ZMYM5, DNAJC25-GNG10, FGFBP2, NCALD, TOM1L1, SHROOM1, MIR9-1HG, ANXA5, DPM3, DCAKD, PRR15L, CTNNAL1, ZNRF2, PRRT3, DNAH14, MT1HL1, SYNE1, OCEL1,
PFKFB3, ZNF496, EIF3B, SRP19, RPL9, GPBP1, ABCA2, BCORL1, ERBB2, CBX6, TPGS2, CCDC30, PSMC2, MBD3L1, TCTN3, KLHL26, PRPSAP2, N4BP2L1, TMEM70, CEACAM7, PKN3, CDKN2C, TXNRD3, CALHM6, NOCT,
POLR3K, DMRT3, ADAM15, CNOT7, CLN6, GDF15, MZT2B, PTGS1, TECR, POM121L2, HOXA6, STOML1, WDCP, ENOPH1, PCYT2, KCNT2, LHFPL5, ZBTB35, MFHAS1, NIPSNAP1, ACTBL2, DDHD1, MTG2, ZNF146, INPP5F,
TMEM167A, TBX3, DCDC2B, ASB13, B4GALT4, DNAJC16, CCDC136, ERICH1, ARHGAP33, MMP26, ANKIB1, SLC38A12, SLC29A2, ZAR1L, TMEM92, SMPD4, TUT1, USP48, RFX6, GNG2, GGA3, HMGB1, VWA5B1, MAF1, MRPL33,
DDB2, NOA1, ZNFX1, ORMDL3, CIB1, SMTNL2, ASTN1, SF3B5, ARF4, RWDD1, CFAP119, FEM1C, LRRC42, ANKRD40CL, NT5DC1, FOXA2, TCEANC2, PRPF19, KIF12, ARMCX4, SLC10A6, MPST, PLXNB3, YES1, ZNF426,
LHFPL4, SLC39A12, GALNT4, GABRB2, TAL2, STOX2, RANBP17, S100A10, SLC25A16, CERS4, POGLUT3, RNF115, IL17RC, ITIH5, TMEM121B, IL11RA, LYRM4, SLC30A3, SYCE3, NBAS, PRDM5, TMEM33, SNX27, STX5, NGDN,
FOXA1, PRKRIP1, SLFN11, ITSN1, FDPS, CNBD2, CHST2, ZNF438, DECR1, COL24A1, KPNA5, WDR87, COL21A1, INPP4B, RBM5, HSPB6, FLVCR1, ADPRM, BMP8B, ARHGAP29, TMEM208, FOLR1, COX6C, LOC400499, MTFMT,
ZNF526, ZBTB43, TSEN2, CRABP2, LYPD6, COX14, ACO2, SIRT1, MAD2L2, UTP6, CSNK1G2, SERBP1, HTT, ARHGAP11A, MAN2C1, SDF2, WDR82, RUMY2, SGO1, RWDD2A, CYP4F2, C9orf78, FILIP1L, PLK2, ZFP62,
CIBAR2, INTS14, SPX, HMBS, ZNF614, RAB3GAP2, NDUFAB1, COL1A1, COPE, BRAF, STK17A, H2BC21, OARD1, TMEM68, FAAP20, PSMB5, DYNC2I2, GLRX3, HTR5A, TRIAP1, PIK3R5, UBQLN1, H2AC4, DNAH12, ZC3H4,
CNOT3, ODF2L, GATB, ATP5PD, CCDC97, OTOG, SMIM32, NLGN1, SMARCA5, DTNA, MON1A, PHF24, MRAP2, SCGB2B2, TSC22D3, ZNF276, RNF181, SLC66A2, PGK1, TXNIP, PRRG1, OMA1, ELF1, NPHP4, EAF2,
HCRTR1, ROMO1, KDSR, PLPPR1, THOC7, SLC1A1, RPL36, SYT17, MT2A, CDYL2, SCCPDH, NACC1, ACADVL, PTGR3, PRR34, GALR1, NUDT4B, TPRA1, PYGM, PARD3, LIMD2, ANKRD16, ARAP2, NRAS, INTS8,
GIMAP7, METTL13, EFHC1, SND1, MAPK14, CDS2, RBBP9, DPY19L4, RIMS2, VPS8, RAP2C, MRPS18C, CALB1, EBF2, UCHL1, WDR12, TOMM7, GPR20, PITPNM3, KLHL2, KRT10-AS1, SERINC4, QRFP, PHF21A, PRPF4,
SOX12, MRPS17, ARID5B, ZNF474, PRRT1, NETO1, ADARB1, PDZD9, ZNF3, SPATS2, SPRYD7, CLSPN, ZNF354A, DZIP1L, HVCN1, RBM23, NADSYN1, MAP3K21, PAAT, SPR, PURB, KIZ, BORCS7, MCM10, C1QTNF6,
TDRKH, CDC14A, DNAJC2, VPS13B, GPANK1, PDZD7, RAB3A, DZANK1, TRIM36, STYK1, HSPA8, WWTR1, ADH5, CTH, HOXB4, B3GAT3, TET1, ASPHD1, GOLGA7, DRC8, CILK1, CPA1, AIF1L, RCN2, EFCAB12,
RIOK1, SOX18, SPAG8, SLC45A4, WDR19, ZNF234, DHPS, PTPN4, MLC1, NFYA, KRAS, DHFR2, RILPL2, FN3KRP, NAP1L4, YBX3, ZNF622, PPP4R3B, PGBD2, DYNC1I2, NEDD8, RLN2, H2BC4, TERF2, AGPAT4,
ALDH7A1, ARHGEF10L, LMF2, MYLK3, APOM, COMMD6, KCNB1, TDP2, ZNF491, IMMP2L, ZDHHC5, TRPT1, PLEKHG5, FKBP11, VWDE, SMUG1, PBX1, NFKBIA, AMOTL1, ATP5F1E, TBL1X, LIN7B, GREB1L, WDR86, RHNO1,
HK2, HERC5, GCHFR, WNT11, PADI6, FKBP5, SMTN, IGF2BP3, SULF2, FBXO33, CCDC200, CR2, ERCC6L, CACNA1A, CDH4, CRK, SGCG, INTS12, WASHC4, RTL10, MROH2A, CRIM1, IP6K2, TPRKB, EPHA4,
CREBL2, WWOX, CBX4, NMT2, HAUS7, RAB3B, TDRD6, ABCA7, TOP1MT, WDSUB1, PSTPIP2, MTHFD2, SYT9, HMGCLL1, ALG1L2, LHX2, ITGA1, MRPL55, SMO, LZTFL1, CTTNBP2, CDHR2, ATP5IF1, P2RY2, NMRAL1
